Organism: Canis lupus familiaris
Source: Gene Ontology annotations
Aspect: biological process
Evidence codes: IEA electronic annotation

Genes annotated directly (1):
- KLHL18 (kelch like family member 18): involved in, IEA

Further genes annotated to more specific terms (44):
CCNE1, MAD2L1BP, FGF10, ANKRD17, CCND1, LSM11, MBLAC1, ANAPC5, KMT2E, STIL, RCC2, LSM10, CDC16, SKA3, RPTOR, CDC7, CDC25B, EIF4G1, AIF1, RAB11A, CDC25A, ANAPC11, CDC23, RAD51B, BIRC5,
ANAPC7, CDCA5, CDC25C, RRM1, SASS6, RGCC, CCND3, DTL, CCNE2, CDK1, RRM2, CDC20, FBXO5, MTBP, ADAMTS1, PLK1, RRM2B, CPSF3, RAD51C

GO term: positive regulation of mitotic cell cycle phase transition
Any process that activates or increases the frequency, rate or extent of mitotic cell cycle phase transition.
Identifier: GO:1901992
Synonyms: up regulation of mitotic cell cycle phase transition; up-regulation of mitotic cell cycle phase transition; upregulation of mitotic cell cycle phase transition
Parent terms: is a positive regulation of mitotic cell cycle; is a positive regulation of cell cycle phase transition; is a regulation of mitotic cell cycle phase transition
Regulates: positively regulates mitotic cell cycle phase transition
Child terms with annotated genes: positive regulation of G2/M transition of mitotic cell cycle (14); positive regulation of exit from mitosis (2); positive regulation of mitotic metaphase/anaphase transition (9); positive regulation of G1/S transition of mitotic cell cycle (21)
